Organism: Homo sapiens
Source: Alliance of Genome Resources disease annotations
Evidence codes: IAGP association of genotype and phenotype; IEA electronic annotation; IEP expression pattern

Associated genes (9):
- IL21R (interleukin 21 receptor): implicated, IAGP PMID:18254984
- ICOS (inducible T cell costimulator): implicated via orthology, IEA based on Icos (Mmu)
- MBL2 (mannose binding lectin 2): implicated, IAGP PMID:10652157
- SEC61A1 (SEC61 translocon subunit alpha 1): implicated, IAGP
- DCLRE1C (DNA cross-link repair 1C): implicated, IAGP PMID:26476407
- PECAM1 (platelet and endothelial cell adhesion molecule 1): marker, IEP PMID:22697005
- HLA-DQB1 (major histocompatibility complex, class II, DQ beta 1): implicated, IAGP PMID:10361244
- FCGR2A (Fc gamma receptor IIa): marker, IEP PMID:17900300
- NFKB2 (nuclear factor kappa B subunit 2): implicated via orthology, IEA based on Nfkb2 (Mmu)

Further genes annotated to more specific terms (12):
IL21, NFKB1, TNFRSF13B, CD81, LRBA, PRKCD, TNFRSF13C, CD19, IRF2BP2, CR2, MS4A1, IKZF1

Disease: common variable immunodeficiency
An agammaglobulinemia that is characterized by low Ig levels with phenotypically normal B cells that can proliferate but do not develop into Ig-producing cells and that results in insufficient production of antibodies needed to respond to exposure of pathogens.
Identifier: DOID:12177
Synonyms: acquired agammaglobulinemia; acquired hypogammaglobulinemia; common variable agammaglobulinemia; common variable hypogammaglobulinemia; common variable immune deficiency; common variable immunodeficiencies
Parent terms: is a agammaglobulinemia
Child terms with annotated genes: common variable immunodeficiency 1 (1); common variable immunodeficiency 2 (1); common variable immunodeficiency 3 (1); common variable immunodeficiency 4 (1); common variable immunodeficiency 5 (1); common variable immunodeficiency 6 (1); common variable immunodeficiency 7 (1); common variable immunodeficiency 8 (1); common variable immunodeficiency 10 (1); common variable immunodeficiency 11 (1); common variable immunodeficiency 12 (1); common variable immunodeficiency 13 (1); common variable immunodeficiency 14 (1); autoimmune lymphoproliferative syndrome type 3 (1)
